TMEM209 (Homo sapiens): relations recorded in MSigDB transcription factor motif sets

TMEM209 has its expression controlled by BPTF; ETS2; FOXA1; FOXF2; FOXI1; FOXO4; MAZ; RFX1.